# MutSalpha complex (GO:0032301)

Organism: Homo sapiens
Source: miEAA, GO Annotations indirect mature

microRNAs (66):
hsa-let-7a-3p, hsa-let-7b-3p, hsa-let-7f-1-3p, hsa-let-7f-2-3p, hsa-miR-1-3p, hsa-miR-101-3p, hsa-miR-106b-5p, hsa-miR-1185-1-3p, hsa-miR-1185-2-3p, hsa-miR-1231, hsa-miR-1250-3p, hsa-miR-142-5p, hsa-miR-153-5p, hsa-miR-155-5p, hsa-miR-15a-5p, hsa-miR-16-5p, hsa-miR-183-5p, hsa-miR-192-5p, hsa-miR-193b-3p, hsa-miR-196b-5p, hsa-miR-21-5p, hsa-miR-215-5p, hsa-miR-23b-3p, hsa-miR-26a-5p, hsa-miR-300,
hsa-miR-3163, hsa-miR-3179, hsa-miR-324-3p, hsa-miR-324-5p, hsa-miR-33a-3p, hsa-miR-381-3p, hsa-miR-383-5p, hsa-miR-409-3p, hsa-miR-4288, hsa-miR-4318, hsa-miR-4427, hsa-miR-4475, hsa-miR-4635, hsa-miR-4666a-3p, hsa-miR-4680-3p, hsa-miR-4693-5p, hsa-miR-4753-3p, hsa-miR-4768-5p, hsa-miR-4789-5p, hsa-miR-484, hsa-miR-5187-3p, hsa-miR-548at-5p, hsa-miR-548u, hsa-miR-5590-3p, hsa-miR-561-3p,
hsa-miR-5694, hsa-miR-6126, hsa-miR-615-3p, hsa-miR-632, hsa-miR-6755-3p, hsa-miR-6809-3p, hsa-miR-6833-3p, hsa-miR-6864-5p, hsa-miR-7111-3p, hsa-miR-7161-5p, hsa-miR-7515, hsa-miR-7849-3p, hsa-miR-8087, hsa-miR-877-3p, hsa-miR-892a, hsa-miR-98-3p
